sodium:potassium:chloride symporter activity
Sus scrofa, Gene Ontology annotations

Enables the transfer of a solute or solutes from one side of a membrane to the other according to the reaction: Na+(out) + K+(out) + Cl-(out) = Na+(in) + K+(in) + Cl-(in).

Identifier: GO:0008511
Synonyms: sodium/potassium/chloride symporter activity
Parent terms: is a potassium:sodium symporter activity; is a sodium:chloride symporter activity; is a potassium:chloride symporter activity
Aspect: molecular function
Evidence codes: IBA biological aspect of ancestor; IEA electronic annotation

Genes annotated directly (3):
- SLC12A2 (solute carrier family 12 member 2): enables, IBA; IEA
- SLC12A3 (solute carrier family 12 member 3): enables, IBA
- SLC12A1 (solute carrier family 12 member 1): enables, IBA
